MAFB (MAF bZIP transcription factor B)
Homo sapiens, ChEA3 tissue library, all tissues

Content: genes co-expressed with the factor in samples of this tissue

Co-expressed genes (300):
CD163, EMILIN2, CD68, PLEKHO2, STAB1, CMKLR1, CD14, IFI30, CSF1R, ADAP2, CTSB, CCR1, FUCA1, LGMN, FCGRT, SLC15A3, CTSZ, FPR3, C1QC, NPL, C5AR1, VSIG4, GRN, PSAP, LACC1,
SLC43A2, C3AR1, MAN2B1, CXCL16, CD4, PIK3R5, NPC2, C1QA, LHFPL2, HMOX1, RNASE1, PILRA, RAB7B, GPR84, MMP9, LILRB4, MS4A7, LILRB5, SIGLEC1, SIGLEC9, ADA2, LILRB2, NINJ1, ACP5, CCR5,
CTSL, CLEC5A, TOM1, IFNGR2, FTL, TNFRSF1B, TYROBP, CD300E, MPEG1, FCER1G, SLAMF8, EPB41L3, FOLR2, TLR2, SIRPA, GAA, TMEM51, PLAUR, CTSD, SEMA6B, CAPG, METRNL, CREG1, CYBB, SLC36A1,
NLRP3, PLA2G7, SPI1, LAMP1, MERTK, CEBPB, TYMP, MGAT1, OSCAR, KCNK13, ENG, OLFML2B, SLC37A2, PLD3, AMPD3, TREM2, CYP1B1, LILRB1, LAPTM5, SLCO2B1, CHGA, MS4A4A, TRPM2, SLC11A1, CH507-9B2.1,
RAB20, CTSS, CCL2, CD86, TMEM176B, FAM20C, MYO9B, ATP6V1B2, ADORA3, SLC7A7, HCK, TPP1, HEXB, KCTD12, TMEM127, SRC, PFKFB3, GM2A, NR1H3, IL10RA, STX11, HK3, AOAH, SLC7A8, ACP2,
SUSD6, ASAH1, P2RY6, MMP19, AIF1, SLC49A3, SPHK1, SQOR, GCH1, RASSF4, PLEKHM2, LACTB, TLR4, ABHD12, FTH1, IRF5, SLC2A6, LGALS9, SCPEP1, BCL3, TICAM1, ERO1B, DMXL2, FLVCR2, THEMIS2,
FERMT3, TMEM86A, NFKBIE, SH3TC1, CD84, PTPRE, TBXAS1, TCIRG1, LRRC25, SCG5, MSR1, PI4K2A, CD300LB, PPIF, MSC, IL1B, RELB, GNS, TNFSF13, KIAA0930, THBD, FOSL2, ARHGEF10L, UNC93B1, KCNQ1,
CXCL3, GPR137B, RGL1, ARHGAP31, ZMYND15, OLR1, RAPGEF1, CASR, FCGR2C, ARRB2, IRAK2, RELT, ADGRE2, PKD2L1, PCSK2, ATP6AP2, CCRL2, ITGAM, ARAP1, OTUD1, PTAFR, ITGAX, SCGN, CTSH, RASAL1,
CPVL, CTSA, CRYBA2, LILRA6, NRROS, TREM1, ICAM1, SLC30A8, CD63, TNFAIP2, ABCD1, LY96, PLXND1, NCF2, GRB2, GPX1, RNF19B, CAMK1, NOD2, MCOLN1, PRKCD, SERPINB8, RP11-295K3.1, AP5B1, SLC31A2,
IER3, HEPACAM2, LAIR1, TPCN1, SLC26A11, RNF130, GCG, CPE, VMO1, CD163L1, PRSS36, APOBR, CD300C, UAP1L1, COL23A1, TPRA1, RNASEK, HEXA, PIK3AP1, ACSL1, CYP27A1, VAV1, ARL8A, CYTH4, MOB3C,
ACVR1C, GPR68, TNFSF12-TNFSF13, SLC46A2, PAX1, TFEC, NAGA, MARCO, CORO7, MAPK13, SRXN1, TNFRSF11A, LYN, CHGB, ZC3H12A, BRI3, GPNMB, NCKAP1L, SLC17A5, CD180, HBEGF, TNIP1, CXCL8, SEMA4A, TTR,
SLC8B1, TNS3, AP1B1, ADORA2A, PLEKHO1, WI2-1896O14.1, MMP14, SERPINB2, CTD-2192J16.22, PPM1M, EHBP1L1, LILRB3, FCAR, MS4A6A, LILRA3, UCN3, CHMP4B, HSD17B14, ZNF710, CFC1, JDP2, TNFRSF14, VPS37C, PID1, RIN2
